Organism: Homo sapiens
Source: Enrichr library BioPlanet 2019
Set type: genes taking part in a curated pathway
Resource: https://tripod.nih.gov/bioplanet/

Genes (70):
UPP1, DCTD, UMPS, IMPDH2, AMPD1, GART, AMPD3, TYMP, NT5C3A, TK1, ADA, ADSS2, DUT, TYMS, GSR, GUK1, NT5C, NME1, IMPDH1, RRM1, HPRT1, GMPR2, ADSL, AK1, DCK,
RRM2B, CAD, PNP, DPYD, UPP2, UCK1, CTPS2, TXN, CMPK1, DTYMK, CDA, NME2, TXNRD1, ATIC, GDA, NT5E, GPX1, AK5, DPYS, RRM2, ADK, MAPDA, AK2, NT5M, NT5C1A,
DHODH, CAT, NME4, AMPD2, GLRX, UPB1, APRT, GMPR, NT5C2, NT5C1B, TK2, XDH, PAICS, ADSS1, PPAT, AGXT2, GMPS, PFAS, DGUOK, UCK2

Gene list: Nucleotide metabolism
